microRNA set: GO0035428 hexose transmembrane transport
Species: Rattus norvegicus
Database: miEAA, miRWalk GO mature

microRNAs (2):
rno-miR-133a-3p rno-miR-133b-3p
